Regulator: Topors (topoisomerase I binding, arginine/serine-rich)
Species: Mus musculus
Database: RegNetwork

Targets (10):
- Mark4 (MAP/microtubule affinity regulating kinase 4)
- Bloc1s2 (biogenesis of lysosomal organelles complex-1, subunit 2)
- Trp53 (transformation related protein 53)
- Sdc1 (syndecan 1)
- Tubgcp5 (tubulin, gamma complex component 5)
- Tubgcp6 (tubulin, gamma complex component 6)
- Nedd1 (neural precursor cell expressed, developmentally down-regulated gene 1)
- Mzt1 (mitotic spindle organizing protein 1)
- Tubg1 (tubulin, gamma 1)
- Mzt2 (mitotic spindle organizing protein 2)
